# ETS2 (ETS proto-oncogene 2, transcription factor)

Organism: Homo sapiens
Source: ChEA3, GTEx co-expression library
Content: the 300 genes whose expression follows the factor's most closely across GTEx samples

Co-expressed genes (300):
KLF4, CCNL1, SIK1, ETV3, MIDEAS, NFKBIA, SLCO4A1-AS1, PIM3, PIK3C2B, OTULIN, CDK2, SLC10A6, RASGEF1B, ZC3H12A, SH3BP2, TNS4, SNORD21, BMP2, HECA, THBD, CLDN1, ITPRIP, NIPAL4, SEMA3F, MAGI1-IT1,
KLF3, ACVR1B, BTG1, ZNF121, EFNA1, ZFP36L2, KAT6A, KLF6, POU2F3, PPRC1, SUSD6, DLL1, LAMB4, NFKBIZ, TP63, SACK1B, PLA2G4F, COL17A1, NR1D1, ITPKC, ELP6, ABCA12, MAP3K6, SBNO2, CASP14,
IRF6, CLEC2B, RELA, ADRB2, MYC, DEGS1, CNOT2, GATA3, ADAM15, KDM7A, TTLL1, PRKD2, TMEM45A, KRT10, OVCH2, BCL3, PERP, SDR42E1, PLA2G4E, TANC1, ARHGEF5, ATAD2B, TTC39B, KRT80, SERPINB8,
LAMA3, MAFB, NECTIN4, KLC3, CASZ1, IL15RA, BARD1, TGM5, TUFT1, LGALSL, TGIF1, ALOX12B, SDC4, DSP, DMKN, KRT1, MFSD2A, GJB3, RORA, PIGA, KRTDAP, TRIM29, UGCG, SBSN, ZNF750,
KRT14, ZFP36L1, WFDC5, BRD4, IFFO2, PLA2G4E-AS1, LINC01290, HS3ST6, F11R, BACH1, TFAP2A, WNT3A, SNRK, DSC3, EGFR-AS1, EXD2, GSPT2, EFNB1, PKP1, TLCD3A, BICD2, GJB4, PARK7, POF1B, F2RL1,
HLTF, HLA-DQB2, THYN1, TET3, SNORA59A, TNFRSF10A, PPP1R13L, SDR9C7, SNORA27, KLHL22, APRG1, C3orf52, ADGRF2P, ACBD3-AS1, LRP4-AS1, EGFR, STARD5, ZNF440, STAT3, HES1, SDC1, METRNL, RTL6, STK24, AADACL2,
ZFP82, TBC1D10A, LY6G6C, PLEKHG1, HOPX, RDH12, ACVR2A, ZNF800, SP6, ALOXE3, PSAPL1, STX4, DLX5, SCAF4, KCNK7, ADGRF4, DSC1, SDR16C5, KLF5, CLEC2A, ZNF415, TINCR, MKKS, ATXN10, LONRF1,
CENPP, ZNF285, TNFAIP1, RNF39, EFNA3, WEE1, RNF227, TRIM35, BPIFC, VAV3, UNC93A, C3orf18, EML4, CBX1, EVA1C, SERPINB7, LTB4R2, SERPINA12, JUP, METTL6, LIPM, SERPINB5, ZNF391, AGPAT1, PDLIM2,
SIAH1, RNF14, IFT38, ATP6V1C2, THEM5, ZNF470, INO80D, ZFP36, SACK1G, CDHR1, MIDN, MIR567, ZBTB7B, MAP3K1, ACER1, LIPK, SH2D3A, DUSP7, SRSF4, ZNF598, LINC00640, LTB4R, PER1, DSG1, PARD6G,
NKPD1, NDEL1, ADGRG6, CERS3, RPLP1, SNORA21, IL20RA, WNT16, IL36R, KRT77, CCL27, DIS3L, SERTAD2, ZNF569, CARD14, PDK1, SOX7, SLC30A7, USP51, CTNNBIP1, DNMBP, DOCK6, IFT46, HELT, PER2,
CD44, GTF2H5, LINC02247, EFNA4, MAF, SPTLC3, KLRF2, PTBP1, LGALS7, WDR26, MAP3K8, DLX3, ANO9, KHDC1, SLC39A2, IL17RE, IL20RB, TFAP2C, BHLHE40, FAM110A, MLIP-IT1, FRS3, CBLC, NOTCH1, SACK1C,
BNIPL, ZNF610, XKRX, TRAF3IP2, MRPS14, KIFBP, TMPRSS13, ZNF583, KLF10, PNRC1, ETV7, KBTBD6, EXPH5, REEP4, MEGF8, EDDM13, GAN, EMP2, GET1, LYPD5, BCDIN3D-AS1, TREX2, THAP10, HDHD2, RP1L1
